hsa-miR-1268b
Homo sapiens, Harmonizome dataset TargetScan Predicted Conserved microRNA Targets

Link: http://www.targetscan.org/cgi-bin/targetscan/vert_70/targetscan.cgi?mirg=hsa-miR-1268b
Set type: microRNA
Association: target gene-microRNA associations predicted using conserved miRNA seed sequences
Measurement: association by computational motif search

Genes (19):
ZNF713, ALX4, CMIP, HES7, KIAA0930, AGAP2, RECQL5, SLC8A2, CAMK2G, STXBP1, SOX12, NXF1, BARX1, HPD, HCN2, FJX1, NECTIN1, HRH3, C8orf82
